Organism: Homo sapiens
Source: Gene Ontology annotations
Aspect: biological process
Evidence codes: IEA electronic annotation; IMP mutant phenotype

Genes annotated directly (2):
- EZR (ezrin): involved in, IMP (has input IQGAP1; occurs in epithelial cell) PMID:25554515
- ILK (integrin linked kinase): involved in, IEA

GO term: protein localization to cell cortex
A process in which a protein is transported to, or maintained in, the cell cortex.
Identifier: GO:0072697
Synonyms: protein localisation to cell cortex
Parent terms: is a protein localization to cell periphery
